# pigment metabolic process involved in pigmentation

Organism: Gallus gallus
Source: Gene Ontology annotations
Aspect: biological process
Evidence codes: IBA biological aspect of ancestor; IEA electronic annotation

The chemical reactions and pathways involving a pigment, any general or particular coloring matter in living organisms, resulting in the deposition or aggregation of pigment in an organism, tissue or cell.

Genes annotated directly (1):
- MFSD12 (major facilitator superfamily domain containing 12): involved in, IBA; IEA

Identifier: GO:0043474
Parent terms: is a pigment metabolic process; part of pigmentation
